Factor: DLX4 (distal-less homeobox 4)
Species: Homo sapiens
Database: ChIP-Atlas target genes
Method: ChIP-seq peaks within 1 kb of the transcription start site, averaged over public experiments; at most 1,000 genes are listed

Genes ranked by mean peak score (32):
WDR74 DNAJB4 SIRT4 C12orf57 MTRNR2L2 H2BC5 USP17L5 USP17L30 USP17L29 USP17L28 USP17L27 USP17L26 USP17L25 USP17L24 POLDIP3 H1-2 H2AC11 ADARB1 TTI2 H2BC11 GAGE2C GAGE2B GAGE2A MSH4 DDAH2
NUP214 H4C2 H4C8 H4C3 DLX4 OPLAH CDKN2B
